Organism: Homo sapiens
Source: Enrichr library DisGeNET
Set type: genes associated with a disease
Resource: https://www.disgenet.org

Genes (15):
- SLC26A4 (solute carrier family 26 member 4)
- FHL5 (four and a half LIM domains 5)
- PIK3CG (phosphatidylinositol-4,5-bisphosphate 3-kinase catalytic subunit gamma)
- CALM1 (calmodulin 1)
- CALM2 (calmodulin 2)
- VDR (vitamin D receptor)
- POTEM (POTE ankyrin domain family member M)
- UMOD (uromodulin)
- ACOT7 (acyl-CoA thioesterase 7)
- ACTG2 (actin gamma 2, smooth muscle)
- ACTG1 (actin gamma 1)
- SERPINA3 (serpin family A member 3)
- POTEKP (POTE ankyrin domain family member K, pseudogene)
- CALM3 (calmodulin 3)
- ACTBL2 (actin beta like 2)

Set: Pertussis
